Thyroid Carcinoma, Nonmedullary 1 (part 1 of 4)
Homo sapiens, Rat Genome Database disease ontology annotations

Identifier: DOID:9006971
Synonyms: NMTC1; NMTC3; THYROID CANCER, NONMEDULLARY, 1; THYROID CANCER, NONMEDULLARY, 3
Parent terms: is a papillary thyroid carcinoma
Evidence codes: IAGP association of genotype and phenotype

Genes annotated directly (385):
- FAT1: IAGP from ClinVar; IAGP from ClinVar PMID:25741868; IAGP from ClinVar PMID:28492532
- PHYKPL: IAGP from ClinVar; IAGP from ClinVar PMID:25741868
- PORCN: IAGP from ClinVar; IAGP from ClinVar PMID:17546030
- LAMC1: IAGP from ClinVar; IAGP from ClinVar PMID:25741868
- FANCI: IAGP from ClinVar; IAGP from ClinVar PMID:28492532
- HUWE1: IAGP from ClinVar; IAGP from ClinVar PMID:25741868
- TRPV4: IAGP from ClinVar; IAGP from ClinVar PMID:25741868
- PIK3CD: IAGP from ClinVar; IAGP from ClinVar PMID:25741868
- COL1A1: IAGP from ClinVar; IAGP from ClinVar PMID:16199547
- DNAJC13: IAGP from ClinVar; IAGP from ClinVar PMID:25393719
- TG: IAGP from ClinVar; IAGP from ClinVar PMID:28444304
- CNTN6: IAGP from ClinVar; IAGP from ClinVar PMID:25741868
- BRWD3: IAGP from ClinVar; IAGP from ClinVar PMID:28492532
- SH3KBP1: IAGP from ClinVar; IAGP from ClinVar PMID:28492532
- SH3BP2 (SH3 domain binding protein 2): IAGP from ClinVar; IAGP from ClinVar PMID:28492532
- SLC26A3: IAGP from ClinVar PMID:28492532
- ANXA11: IAGP from ClinVar; IAGP from ClinVar PMID:25741868
- CARD9: IAGP from ClinVar; IAGP from ClinVar PMID:25741868; IAGP from ClinVar PMID:28492532
- WRN: IAGP from ClinVar; IAGP from ClinVar PMID:10069711
- RNASEH1: IAGP from ClinVar; IAGP from ClinVar PMID:25741868
- LYST: IAGP from ClinVar; IAGP from ClinVar PMID:11857544
- LRP5: IAGP from ClinVar; IAGP from ClinVar PMID:15024691
- TLR7: IAGP from ClinVar; IAGP from ClinVar PMID:25741868
- REV3L: IAGP from ClinVar; IAGP from ClinVar PMID:28492532
- RINT1: IAGP from ClinVar PMID:16199547; IAGP from ClinVar PMID:25741868
- TRIP11: IAGP from ClinVar; IAGP from ClinVar PMID:17576681
- LAMA5: IAGP from ClinVar; IAGP from ClinVar PMID:18594871
- UBA1: IAGP from ClinVar; IAGP from ClinVar PMID:28492532
- CTSA: IAGP from ClinVar; IAGP from ClinVar PMID:25741868
- SKIC3: IAGP from ClinVar; IAGP from ClinVar PMID:25741868
- ATRN: IAGP from ClinVar; IAGP from ClinVar PMID:25741868
- WFS1: IAGP from ClinVar PMID:15234338
- PRKCD: IAGP from ClinVar; IAGP from ClinVar PMID:28492532
- LIAS: IAGP from ClinVar; IAGP from ClinVar PMID:25741868
- VPS13A: IAGP from ClinVar; IAGP from ClinVar PMID:25741868
- STAG2: IAGP from ClinVar; IAGP from ClinVar PMID:25741868; IAGP from ClinVar PMID:26871722; 1 more
- PHF6 (PHD finger protein 6): IAGP from ClinVar; IAGP from ClinVar PMID:25741868
- COG2: IAGP from ClinVar PMID:25741868
- GPC3: IAGP from ClinVar; IAGP from ClinVar PMID:25741868
- B3GAT3: IAGP from ClinVar PMID:25741868
- XDH: IAGP from ClinVar; IAGP from ClinVar PMID:25741868
- PLA2G6: IAGP from ClinVar; IAGP from ClinVar PMID:16783378; IAGP from ClinVar PMID:28492532
- CDKL5: IAGP from ClinVar; IAGP from ClinVar PMID:18414213; IAGP from ClinVar PMID:28492532
- ZNF408: IAGP from ClinVar PMID:23716654
- IRF4: IAGP from ClinVar PMID:25741868
- C3: IAGP from ClinVar; IAGP from ClinVar PMID:25741868
- CCDC88C: IAGP from ClinVar; IAGP from ClinVar PMID:18414213
- TLR3: IAGP from ClinVar; IAGP from ClinVar PMID:25741868
- CYBB: IAGP from ClinVar; IAGP from ClinVar PMID:20729109; IAGP from ClinVar PMID:28492532
- SLC9A7: IAGP from ClinVar; IAGP from ClinVar PMID:25741868
- ABCA4 (ATP binding cassette subfamily A member 4): IAGP from ClinVar; IAGP from ClinVar PMID:22449572
- CHD1L: IAGP from ClinVar; IAGP from ClinVar PMID:28492532
- ACTN4: IAGP from ClinVar; IAGP from ClinVar PMID:25741868
- ALDH18A1 (aldehyde dehydrogenase 18 family member A1): IAGP from ClinVar; IAGP from ClinVar PMID:16199547
- CUL4B: IAGP from ClinVar; IAGP from ClinVar PMID:28492532
- IKBKB: IAGP from ClinVar; IAGP from ClinVar PMID:25741868
- SLC9A6 (solute carrier family 9 member A6): IAGP from ClinVar; IAGP from ClinVar PMID:16199547; IAGP from ClinVar PMID:25741868; 1 more
- DYSF: IAGP from ClinVar; IAGP from ClinVar PMID:18853459
- NAA10: IAGP from ClinVar; IAGP from ClinVar PMID:25741868
- AMPD3: IAGP from ClinVar; IAGP from ClinVar PMID:25741868
- PCM1: IAGP from ClinVar; IAGP from ClinVar PMID:10980597
- ARHGEF28: IAGP from ClinVar; IAGP from ClinVar PMID:25741868
- CYCS (cytochrome c, somatic): IAGP from ClinVar PMID:25741868
- KCND3: IAGP from ClinVar PMID:11310586
- PEPD: IAGP from ClinVar; IAGP from ClinVar PMID:28492532
- KIF26B: IAGP from ClinVar; IAGP from ClinVar PMID:25741868
- PRICKLE1: IAGP from ClinVar PMID:28492532
- GRHL2: IAGP from ClinVar PMID:24033266
- PREPL: IAGP from ClinVar; IAGP from ClinVar PMID:25741868
- ERCC2: IAGP from ClinVar PMID:25741868
- NSD1: IAGP from ClinVar; IAGP from ClinVar PMID:25741868
- CDAN1: IAGP from ClinVar; IAGP from ClinVar PMID:25741868
- NPRL3: IAGP from ClinVar; IAGP from ClinVar PMID:25741868
- COL4A1: IAGP from ClinVar; IAGP from ClinVar PMID:22522439; IAGP from ClinVar PMID:25741868; 1 more
- KNL1: IAGP from ClinVar; IAGP from ClinVar PMID:25741868
- CLCN4: IAGP from ClinVar; IAGP from ClinVar PMID:25741868; IAGP from ClinVar PMID:28492532; 1 more
- FBN1: IAGP from ClinVar; IAGP from ClinVar PMID:16199547; IAGP from ClinVar PMID:28973303
- DNAH5: IAGP from ClinVar; IAGP from ClinVar PMID:24033266
- DSG2: IAGP from ClinVar; IAGP from ClinVar PMID:25741868
- POLR3A: IAGP from ClinVar; IAGP from ClinVar PMID:25741868
- INPP5E: IAGP from ClinVar; IAGP from ClinVar PMID:25741868
- RREB1: IAGP from ClinVar; IAGP from ClinVar PMID:28492532
- TPO: IAGP from ClinVar; IAGP from ClinVar PMID:25741868
- ACVRL1: IAGP from ClinVar; IAGP from ClinVar PMID:28492532
- PUM1: IAGP from ClinVar; IAGP from ClinVar PMID:25741868
- BMPER: IAGP from ClinVar PMID:28492532
- MTM1: IAGP from ClinVar; IAGP from ClinVar PMID:28492532; IAGP from ClinVar PMID:37101954
- GYS1 (glycogen synthase 1): IAGP from ClinVar; IAGP from ClinVar PMID:17576681
- VWF: IAGP from ClinVar; IAGP from ClinVar PMID:17190853
- PHYH: IAGP from ClinVar PMID:25741868
- AGAP3: IAGP from ClinVar; IAGP from ClinVar PMID:25741868
- GLDC: IAGP from ClinVar PMID:25741868
- COX15: IAGP from ClinVar PMID:15863660
- CDC14A: IAGP from ClinVar PMID:24033266
- CTNNB1: IAGP from ClinVar; IAGP from ClinVar PMID:17576681
- APRT: IAGP from ClinVar PMID:25741868
- NBN: IAGP from ClinVar; IAGP from ClinVar PMID:25741868
- TP53: IAGP from ClinVar; IAGP from ClinVar PMID:12670525
- TSLIG3C: IAGP from ClinVar; IAGP from ClinVar PMID:28492532
- COL4A2: IAGP from ClinVar; IAGP from ClinVar PMID:22209247
- MYH11: IAGP from ClinVar; IAGP from ClinVar PMID:25741868
- FLNA: IAGP from ClinVar; IAGP from ClinVar PMID:16199547; IAGP from ClinVar PMID:16299064; 4 more
- TBC1D8B: IAGP from ClinVar; IAGP from ClinVar PMID:25741868
- CTPS1: IAGP from ClinVar; IAGP from ClinVar PMID:25741868
- CREBBP: IAGP from ClinVar; IAGP from ClinVar PMID:25741868
- HADHB: IAGP from ClinVar; IAGP from ClinVar PMID:12754706; IAGP from ClinVar PMID:24314034
- SLCO5A1: IAGP from ClinVar PMID:28492532
- FAH: IAGP from ClinVar PMID:11476670
- ZC4H2: IAGP from ClinVar; IAGP from ClinVar PMID:25741868
- SETBP1: IAGP from ClinVar; IAGP from ClinVar PMID:18414213
- SH2D1A (SH2 domain containing 1A): IAGP from ClinVar; IAGP from ClinVar PMID:10556288; IAGP from ClinVar PMID:11049992; 1 more
- THADA: IAGP from ClinVar; IAGP from ClinVar PMID:25741868
- BBS9: IAGP from ClinVar; IAGP from ClinVar PMID:25741868
- PIGA: IAGP from ClinVar; IAGP from ClinVar PMID:25741868
- PACS2 (phosphofurin acidic cluster sorting protein 2): IAGP from ClinVar; IAGP from ClinVar PMID:25741868
- MOCS1: IAGP from ClinVar; IAGP from ClinVar PMID:17576681
- ELN (elastin): IAGP from ClinVar; IAGP from ClinVar PMID:11175284
- RNASEH2C: IAGP from ClinVar PMID:25500883
- ARSL: IAGP from ClinVar; IAGP from ClinVar PMID:25741868
- USP9X: IAGP from ClinVar; IAGP from ClinVar PMID:28492532
- XPC: IAGP from ClinVar; IAGP from ClinVar PMID:18414213
- ABCB6: IAGP from ClinVar; IAGP from ClinVar PMID:25741868
- FRAS1: IAGP from ClinVar; IAGP from ClinVar PMID:25741868
- DNAJC21: IAGP from ClinVar; IAGP from ClinVar PMID:28492532
- SPTAN1: IAGP from ClinVar; IAGP from ClinVar PMID:25741868
- GTF2E2: IAGP from ClinVar PMID:28492532
- TTN: IAGP from ClinVar; IAGP from ClinVar PMID:23396983; IAGP from ClinVar PMID:23861362
- PIGT: IAGP from ClinVar; IAGP from ClinVar PMID:25741868
- MRE11: IAGP from ClinVar; IAGP from ClinVar PMID:28492532
- MYH3: IAGP from ClinVar; IAGP from ClinVar PMID:25741868
- FHL1: IAGP from ClinVar; IAGP from ClinVar PMID:28492532
- BRIP1 (BRCA1 interacting DNA helicase 1): IAGP from ClinVar; IAGP from ClinVar PMID:17576681
- PLCG2: IAGP from ClinVar; IAGP from ClinVar PMID:28492532
- NKX2-1: IAGP from OMIM
- ADAMTS9: IAGP from ClinVar; IAGP from ClinVar PMID:25741868; IAGP from ClinVar PMID:28492532
- CLCN2: IAGP from ClinVar; IAGP from ClinVar PMID:25741868
- TSEN54: IAGP from ClinVar; IAGP from ClinVar PMID:25741868
- CDH23: IAGP from ClinVar; IAGP from ClinVar PMID:24033266
- PLOD1: IAGP from ClinVar; IAGP from ClinVar PMID:25741868
- PDGFRB: IAGP from ClinVar; IAGP from ClinVar PMID:25741868
- SEC24D: IAGP from ClinVar; IAGP from ClinVar PMID:25741868
- YARS1: IAGP from ClinVar PMID:28492532
- USP18: IAGP from ClinVar; IAGP from ClinVar PMID:25741868
- KMT2D: IAGP from ClinVar; IAGP from ClinVar PMID:16199547
- ITCH: IAGP from ClinVar; IAGP from ClinVar PMID:25741868
- HPS1 (HPS1 biogenesis of lysosomal organelles complex 3 subunit 1): IAGP from ClinVar PMID:25741868
- SPG7: IAGP from ClinVar; IAGP from ClinVar PMID:16534102
- TRDN: IAGP from ClinVar PMID:25741868
- ECHS1: IAGP from ClinVar; IAGP from ClinVar PMID:16199547
- MID1: IAGP from ClinVar; IAGP from ClinVar PMID:17576681
- OFD1: IAGP from ClinVar; IAGP from ClinVar PMID:28492532
- GPD1: IAGP from ClinVar PMID:28492532
- BBS5: IAGP from ClinVar; IAGP from ClinVar PMID:25741868
- HCFC1: IAGP from ClinVar; IAGP from ClinVar PMID:25741868; IAGP from ClinVar PMID:28492532
- ITGB3: IAGP from ClinVar; IAGP from ClinVar PMID:28492532
- AVPR2: IAGP from ClinVar; IAGP from ClinVar PMID:25902753
- FGD1: IAGP from ClinVar; IAGP from ClinVar PMID:21739585
- ABCA1: IAGP from ClinVar; IAGP from ClinVar PMID:10525055; IAGP from ClinVar PMID:15935359
- CEP63: IAGP from ClinVar PMID:18414213
- PTCSC2: IAGP from ClinVar PMID:19198613
- MARS1: IAGP from ClinVar; IAGP from ClinVar PMID:25741868
- GPT2: IAGP from ClinVar PMID:25741868
- KIT: IAGP from ClinVar; IAGP from ClinVar PMID:28492532
- SYNE1: IAGP from ClinVar; IAGP from ClinVar PMID:25214167; IAGP from ClinVar PMID:25401298
- GUCY1A1: IAGP from ClinVar; IAGP from ClinVar PMID:25741868
- TMEM67: IAGP from ClinVar; IAGP from ClinVar PMID:17160906; IAGP from ClinVar PMID:18327255
- ZFYVE26: IAGP from ClinVar; IAGP from ClinVar PMID:25741868
- LRP1B: IAGP from ClinVar; IAGP from ClinVar PMID:25741868
- LMOD1: IAGP from ClinVar PMID:28292896
- CARS2: IAGP from ClinVar; IAGP from ClinVar PMID:28492532
- NDUFV3: IAGP from ClinVar PMID:24033266
- DMD (dystrophin): IAGP from ClinVar; IAGP from ClinVar PMID:16199547; IAGP from ClinVar PMID:17576681; 3 more
- KARS1: IAGP from ClinVar; IAGP from ClinVar PMID:28492532
- PIGN: IAGP from ClinVar; IAGP from ClinVar PMID:25741868
- ACTG1: IAGP from ClinVar; IAGP from ClinVar PMID:24033266
- DCTN1: IAGP from ClinVar; IAGP from ClinVar PMID:25741868
- AGL: IAGP from ClinVar PMID:17576681
- MEGF8: IAGP from ClinVar; IAGP from ClinVar PMID:28492532
- BTK: IAGP from ClinVar; IAGP from ClinVar PMID:12768435
- ACSL4: IAGP from ClinVar; IAGP from ClinVar PMID:25741868
- PACS1: IAGP from ClinVar; IAGP from ClinVar PMID:25741868
- DIAPH1: IAGP from ClinVar; IAGP from ClinVar PMID:24033266
- SURF1: IAGP from ClinVar; IAGP from ClinVar PMID:28492532
- AMPD2: IAGP from ClinVar; IAGP from ClinVar PMID:25741868
- PMS1: IAGP from ClinVar; IAGP from ClinVar PMID:28492532
- DNAI2: IAGP from ClinVar; IAGP from ClinVar PMID:28492532
- RPGRIP1L: IAGP from ClinVar; IAGP from ClinVar PMID:18414213
- KANSL1: IAGP from ClinVar; IAGP from ClinVar PMID:28492532
- COL6A3: IAGP from ClinVar; IAGP from ClinVar PMID:24033266
- BARD1: IAGP from ClinVar; IAGP from ClinVar PMID:25085752
- RUNX1 (RUNX family transcription factor 1): IAGP from ClinVar PMID:16199547; IAGP from ClinVar PMID:25741868
- LAMB2: IAGP from ClinVar; IAGP from ClinVar PMID:20556798; IAGP from ClinVar PMID:25741868
- XIAP: IAGP from ClinVar; IAGP from ClinVar PMID:16199547; IAGP from ClinVar PMID:28492532
- C1QC (complement C1q C chain): IAGP from ClinVar PMID:25741868
- ATP8B1: IAGP from ClinVar; IAGP from ClinVar PMID:35535061
- HOMER2: IAGP from ClinVar; IAGP from ClinVar PMID:25741868
- RPGR (retinitis pigmentosa GTPase regulator): IAGP from ClinVar; IAGP from ClinVar PMID:28492532
- NBAS: IAGP from ClinVar; IAGP from ClinVar PMID:17576681
- RNF43: IAGP from ClinVar; IAGP from ClinVar PMID:25741868
- CLCN7: IAGP from ClinVar; IAGP from ClinVar PMID:28492532
- RGS9: IAGP from ClinVar; IAGP from ClinVar PMID:28492532
- BBS4: IAGP from ClinVar; IAGP from ClinVar PMID:28492532
- EMD: IAGP from ClinVar; IAGP from ClinVar PMID:25741868
- CEP104: IAGP from ClinVar; IAGP from ClinVar PMID:25741868
- HPD: IAGP from ClinVar; IAGP from ClinVar PMID:25741868
- AARS2: IAGP from ClinVar; IAGP from ClinVar PMID:25741868
- UPF3B: IAGP from ClinVar; IAGP from ClinVar PMID:28492532
- PTPRO: IAGP from ClinVar; IAGP from ClinVar PMID:25741868
- AXIN2: IAGP from ClinVar PMID:28492532
- SLC51A: IAGP from ClinVar PMID:25741868
- SBDS (SBDS ribosome maturation factor): IAGP from ClinVar PMID:12496757
- PLEC: IAGP from ClinVar; IAGP from ClinVar PMID:25741868
- SLC34A3: IAGP from ClinVar; IAGP from ClinVar PMID:16849419
- DLD: IAGP from ClinVar PMID:11186938
- SCN1B: IAGP from ClinVar PMID:28492532
- MFSD2A: IAGP from ClinVar; IAGP from ClinVar PMID:28492532
- ATP2B4 (ATPase plasma membrane Ca2+ transporting 4): IAGP from ClinVar; IAGP from ClinVar PMID:25741868
- PRPS1: IAGP from ClinVar; IAGP from ClinVar PMID:28492532
- COL6A1: IAGP from ClinVar; IAGP from ClinVar PMID:25741868
- RYR2: IAGP from ClinVar; IAGP from ClinVar PMID:24033266; IAGP from ClinVar PMID:25741868
- PGM1: IAGP from ClinVar; IAGP from ClinVar PMID:28492532
- SZT2: IAGP from ClinVar; IAGP from ClinVar PMID:28492532
- MYCBP2: IAGP from ClinVar; IAGP from ClinVar PMID:25741868
- PPIB: IAGP from ClinVar; IAGP from ClinVar PMID:25741868
- LMF1: IAGP from ClinVar; IAGP from ClinVar PMID:28492532
- EIF2AK4: IAGP from ClinVar; IAGP from ClinVar PMID:28492532
- MMP19: IAGP from ClinVar; IAGP from ClinVar PMID:25741868
- MORC2: IAGP from ClinVar; IAGP from ClinVar PMID:25741868
- CTDP1: IAGP from ClinVar PMID:25741868
- FAS: IAGP from ClinVar PMID:25741868
- MRPS7: IAGP from ClinVar PMID:28492532
- MYH7: IAGP from ClinVar; IAGP from ClinVar PMID:16199547
- TALDO1: IAGP from ClinVar; IAGP from ClinVar PMID:16199547; IAGP from ClinVar PMID:25741868
- OGDH: IAGP from ClinVar; IAGP from ClinVar PMID:28492532
- CFL2: IAGP from ClinVar PMID:28492532
- SNX14: IAGP from ClinVar; IAGP from ClinVar PMID:25741868
- MFN2: IAGP from ClinVar; IAGP from ClinVar PMID:16043786
- EDA (ectodysplasin A): IAGP from ClinVar; IAGP from ClinVar PMID:11279189; IAGP from ClinVar PMID:12932274
- CHEK2: IAGP from ClinVar PMID:16199547
- IRF6: IAGP from ClinVar PMID:19449419
- CUBN: IAGP from ClinVar; IAGP from ClinVar PMID:25741868
- TSPAN7 (tetraspanin 7): IAGP from ClinVar; IAGP from ClinVar PMID:25741868
- CACNA1F: IAGP from ClinVar; IAGP from ClinVar PMID:11281458
- MECP2: IAGP from ClinVar; IAGP from ClinVar PMID:28492532
- RTN2: IAGP from ClinVar PMID:25741868
- ITSN2: IAGP from ClinVar; IAGP from ClinVar PMID:28492532
- MYO9B: IAGP from ClinVar; IAGP from ClinVar PMID:25741868
- POLE: IAGP from ClinVar; IAGP from ClinVar PMID:20951805; IAGP from ClinVar PMID:25741868
- IDS: IAGP from ClinVar; IAGP from ClinVar PMID:15614569
- DSCAML1: IAGP from ClinVar; IAGP from ClinVar PMID:25741868
- PEX5: IAGP from ClinVar; IAGP from ClinVar PMID:25741868
- MUTYH: IAGP from ClinVar PMID:25741868
- HDAC8: IAGP from ClinVar; IAGP from ClinVar PMID:16199547; IAGP from ClinVar PMID:25741868
- TGM1: IAGP from ClinVar; IAGP from ClinVar PMID:10914678
- GLB1: IAGP from ClinVar; IAGP from ClinVar PMID:16199547
- SDHD: IAGP from ClinVar; IAGP from ClinVar PMID:16199547
- TAFAZZIN: IAGP from ClinVar; IAGP from ClinVar PMID:16427346; IAGP from ClinVar PMID:28492532
- STAT2: IAGP from ClinVar; IAGP from ClinVar PMID:16199547
- GPHN: IAGP from ClinVar; IAGP from ClinVar PMID:11095995
- PKD2: IAGP from ClinVar PMID:12842373
- EOGT: IAGP from ClinVar PMID:25741868
- LRRK2: IAGP from ClinVar; IAGP from ClinVar PMID:16172858; IAGP from ClinVar PMID:28492532
- PCDH19: IAGP from ClinVar; IAGP from ClinVar PMID:28492532
- PLS3: IAGP from ClinVar; IAGP from ClinVar PMID:25741868
- NPHP1: IAGP from ClinVar; IAGP from ClinVar PMID:25741868
- NEB: IAGP from ClinVar; IAGP from ClinVar PMID:25203624
- PAH: IAGP from ClinVar PMID:25741868
- AKAP9: IAGP from ClinVar; IAGP from ClinVar PMID:23861362
- CEP290: IAGP from ClinVar; IAGP from ClinVar PMID:25741868
- UBR4: IAGP from ClinVar; IAGP from ClinVar PMID:25741868
- MAP3K6: IAGP from ClinVar; IAGP from ClinVar PMID:25741868
- CPT1A: IAGP from ClinVar; IAGP from ClinVar PMID:17576681
- PDE10A: IAGP from ClinVar PMID:25741868
- BCOR: IAGP from ClinVar; IAGP from ClinVar PMID:28492532
- SERPINA1 (serpin family A member 1): IAGP from ClinVar; IAGP from ClinVar PMID:24033266
- PGAP1: IAGP from ClinVar; IAGP from ClinVar PMID:24784135
- DICER1: IAGP from ClinVar PMID:17920623; IAGP from ClinVar PMID:28492532
- ABCD4: IAGP from ClinVar; IAGP from ClinVar PMID:25741868
- DCHS1: IAGP from ClinVar; IAGP from ClinVar PMID:25741868
- ADAMTS13: IAGP from ClinVar; IAGP from ClinVar PMID:28492532
- AP3B1: IAGP from ClinVar; IAGP from ClinVar PMID:25741868
- PDHA1: IAGP from ClinVar; IAGP from ClinVar PMID:21914562; IAGP from ClinVar PMID:28918066; 1 more
- PHEX: IAGP from ClinVar; IAGP from ClinVar PMID:16199547; IAGP from ClinVar PMID:19219621
- UROS: IAGP from ClinVar; IAGP from ClinVar PMID:25741868
- BRCA2: IAGP from ClinVar PMID:25741868
- PFKM: IAGP from ClinVar; IAGP from ClinVar PMID:24033266
- RUBCN: IAGP from ClinVar; IAGP from ClinVar PMID:25741868
- NEBL: IAGP from ClinVar; IAGP from ClinVar PMID:28492532
- FLAD1: IAGP from ClinVar; IAGP from ClinVar PMID:25741868
- MED12: IAGP from ClinVar; IAGP from ClinVar PMID:25741868; IAGP from ClinVar PMID:28492532
- RPS6KA3: IAGP from ClinVar; IAGP from ClinVar PMID:10094187; IAGP from ClinVar PMID:11180593; 2 more
- G6PD: IAGP from ClinVar; IAGP from ClinVar PMID:11243133
- RB1: IAGP from ClinVar; IAGP from ClinVar PMID:15884040
- PTPRT (protein tyrosine phosphatase receptor type T): IAGP from ClinVar PMID:25741868
- C2CD3: IAGP from ClinVar; IAGP from ClinVar PMID:25741868
- NOTCH1: IAGP from ClinVar; IAGP from ClinVar PMID:15472075
- ITGA7: IAGP from ClinVar; IAGP from ClinVar PMID:24033266
- MKI67: IAGP from ClinVar; IAGP from ClinVar PMID:25741868
- TOR1AIP1 (torsin 1A interacting protein 1): IAGP from ClinVar; IAGP from ClinVar PMID:25741868
- CPT2: IAGP from ClinVar PMID:10090476
- TMEM70 (transmembrane protein 70): IAGP from ClinVar PMID:25741868
- DSP: IAGP from ClinVar; IAGP from ClinVar PMID:25741868
- IGSF10 (immunoglobulin superfamily member 10): IAGP from ClinVar; IAGP from ClinVar PMID:25741868
- F8: IAGP from ClinVar; IAGP from ClinVar PMID:25741868
- TSEN2: IAGP from ClinVar PMID:18414213
- COL13A1: IAGP from ClinVar; IAGP from ClinVar PMID:25741868
- ZNF268: IAGP from ClinVar; IAGP from ClinVar PMID:25741868
- CARD11: IAGP from ClinVar PMID:25741868
- NCOR2: IAGP from ClinVar; IAGP from ClinVar PMID:25741868
- NSDHL: IAGP from ClinVar; IAGP from ClinVar PMID:28492532
- AKT1: IAGP from ClinVar PMID:25741868
- HIRA: IAGP from ClinVar; IAGP from ClinVar PMID:28492532
- SPG11: IAGP from ClinVar PMID:19466474
- POLR3B: IAGP from ClinVar; IAGP from ClinVar PMID:16199547; IAGP from ClinVar PMID:25741868
- GRIA3: IAGP from ClinVar; IAGP from ClinVar PMID:29016847
- LRSAM1: IAGP from ClinVar PMID:20865121
- MPZL2: IAGP from ClinVar PMID:25741868
- DOCK8: IAGP from ClinVar; IAGP from ClinVar PMID:14722525
- LBR (lamin B receptor): IAGP from ClinVar PMID:28492532
- ZFYVE27: IAGP from ClinVar PMID:16826525
- COL4A5: IAGP from ClinVar; IAGP from ClinVar PMID:10094548; IAGP from ClinVar PMID:10752524; 1 more
- COL4A4: IAGP from ClinVar; IAGP from ClinVar PMID:24033266
- BCORL1: IAGP from ClinVar; IAGP from ClinVar PMID:28492532
- CLN3: IAGP from ClinVar; IAGP from ClinVar PMID:28492532
- WDR45: IAGP from ClinVar; IAGP from ClinVar PMID:26467025
- NEXMIF: IAGP from ClinVar; IAGP from ClinVar PMID:28492532
- MN1: IAGP from ClinVar PMID:25741868
- OPHN1: IAGP from ClinVar; IAGP from ClinVar PMID:12807966; IAGP from ClinVar PMID:25741868
- PNPLA8: IAGP from ClinVar; IAGP from ClinVar PMID:25741868
- GNAO1: IAGP from ClinVar; IAGP from ClinVar PMID:28492532
- VPS33B: IAGP from ClinVar; IAGP from ClinVar PMID:25741868; IAGP from ClinVar PMID:28492532
- CFAP418: IAGP from ClinVar PMID:28492532
- ALPK1: IAGP from ClinVar; IAGP from ClinVar PMID:16199547
